# interleukin-15 receptor activity

Organism: Xenopus tropicalis
Source: Gene Ontology annotations
Aspect: molecular function
Evidence codes: IEA electronic annotation

Combining with interleukin-15 and transmitting the signal from one side of the membrane to the other to initiate a change in cell activity.

Genes annotated directly (1):
- il15ra (interleukin 15 receptor subunit alpha): enables, IEA

Identifier: GO:0042010
Synonyms: IL-15 receptor activity; IL-15R
Parent terms: is a cytokine receptor activity
